urate oxidase activity
Candida dubliniensis CD36, Gene Ontology annotations

Catalysis of the reaction: urate + O2 + H2O = 5-hydroxyisourate + H2O2.

Identifier: GO:0004846
Parent terms: is a oxidoreductase activity, acting on other nitrogenous compounds as donors, oxygen as acceptor
Aspect: molecular function
Evidence codes: IEA electronic annotation

Genes annotated directly (1):
- CD36_15160 (uncharacterized protein): enables, IEA
